Organism: Homo sapiens
Source: miEAA, miRBase Seed family mature

microRNAs (1):
hsa-miR-10b-3p

microRNA set: CAGAUUC
